Gene list: cell projection organization
Species: Homo sapiens
Database: Harmonizome dataset GO Biological Process Annotations 2025
Description: A process that is carried out at the cellular level which results in the assembly, arrangement of constituent parts, or disassembly of a prolongation or process extending from a cell, e.g. a flagellum or axon. (Gene Ontology, GO_0030030)
Link: http://amigo.geneontology.org/amigo/term/GO:0030030
Set type: biological process
Association: gene-biological process associations from curated gene annotations
Measurement: association by literature curation

Genes (20):
NCKAP1L NEFH KIF17 GSN PDGFA P2RY12 ATP1B2 PARVG MTSS2 ITGB1 SCIN NCAPG PLEK NCOA3 NCKAP1 NPHP1 QRICH2 PARVB RNASE1 CYFIP2
